Organism: Rattus norvegicus
Source: Rat Genome Database Pathway Ontology annotations
Evidence codes: ISO sequence orthology

Genes annotated directly: ISO from SMPDB (4):
- Cyp3a2 (cytochrome P450, family 3, subfamily a, polypeptide 2)
- Scn1b (sodium voltage-gated channel beta subunit 1)
- Cyp1a2 (cytochrome P450, family 1, subfamily a, polypeptide 2)
- Scn10a (sodium voltage-gated channel alpha subunit 10)

Pathway: lidocaine pharmacokinetics pathway
The pathway of processing - absorption, distribution, metabolism or elimination - of lidocaine. Genetic variations can result in changes in the availability of the drug.
Identifier: PW:0002537
Parent terms: is a lidocaine drug pathway
